Organism: Homo sapiens
Source: Enrichr library Rare Diseases GeneRIF Gene Lists
Set type: genes associated with a disease
Resource: https://www.ncbi.nlm.nih.gov/gene/about-generif

Genes (219):
ACE, ACHE, ADAM17, ADAMTS13, ADIPOQ, ADM, ADORA2A, AGER, AGT, AGTR1, AGXT2, AKT1, ANGPT4, APOA1, APOA5, APOB, APOE, APP, AQP4, ASTN2, ATP1B1, ATXN1, AVP, BACE1, BCR,
BDNF, BGN, BIN1, C5AR1, C5AR2, CA1, CA2, CALHM1, CAMTA1, CAPN1, CAPN2, CASP3, CCL2, CD34, CD36, CD40, CD44, CD74, CDKN2A-AS1, CETP, CHAT, CHGA, CHI3L1, CHRFAM7A, CHRNA4,
CHRNA7, CHRNB2, CLCN2, CLDN1, CLU, COL4A1, COPS5, CP, CRP, CST3, CTSD, CXCL12, CXCR4, DCN, DNM1, DNM1L, ECE1, ECE2, EDN1, EDNRB, ESR1, ESR2, ETS1, F2RL1, FABP3,
FGB, FGF23, FIS1, FTO, GCLM, GDF15, GRIN1, GRIN2A, GRIN2B, GRK2, GRN, GSK3B, GSTO1, HDAC9, HERPUD1, HFE, HGF, HMGCR, HP, HRH3, HSD11B1, HSPA1A, HTRA1, ICAM1, IDE,
IGF1, IGF1R, IL1A, IL1B, IL1RN, IL6, IL6R, ITGA2, ITGB1, ITGB2, ITGB3, ITM2B, JAG1, KDR, KL, KLC1, KLF2, KLK1, KLK6, LCN2, LEP, LIF, LPA, LRP1, LRP8,
LRPAP1, LTBP1, LYN, MANBA, MAOB, MAPT, MBP, MIF, MIR21, MIR210, MIR497, MLC1, MMP1, MMP2, MMP3, MMP9, MSRB3, MTHFR, MYOCD, NAT2, NEFH, NEFL, NINJ2, NOS3, NOTCH1,
NOTCH3, NOTCH4, NPPB, NR1H3, NRP1, OCLN, PCSK9, PDGFRB, PENK, PHACTR1, PHLDB2, PICALM, PITX2, PLA2G2A, PLCE1, PLG, PON1, PON2, PRNP, PROCR, PSEN1, PSEN2, PTH, RAC1, RETN,
RETREG1, RNF213, RPGRIP1L, S100B, SAR1B, SDC1, SELP, SERPINA3, SERPINE1, SERPINF1, SERPINI1, SGK1, SHBG, SIRT1, SLC19A1, SLC1A3, SLC6A4, SMARCAL1, SNCA, SREBF2, SRF, STAT1, STAT6, SYK, TAC1,
TCF7L2, TGFB1, THBS1, TIMP1, TIMP3, TNF, TNFRSF19, TNFRSF1A, TNFRSF1B, TNFSF14, TNNT2, TOMM40, TP53, TREM2, TREX1, VCAM1, VEGFA, YWHAG, ZCCHC14

Gene set: Binswanger's disease
